# Tp53 (transformation related protein 53) (part 2 of 4)

Organism: Mus musculus
Source: UniBind robust binding sites
Method: ChIP-seq peaks with a well-placed motif match, within 1000 bases of a transcription start site; from most of the collection's experiments

Genes with a site, most supported first, continued:
Ppp2r3d, ENSMUSG00000081083, Hdac6, ENSMUSG00000082393, Pabir2, Eola1, F8a, Lage3, Prkx, ENSMUSG00000083637, Gm14769, ENSMUSG00000089030, Gm23768, Gm15058, Ppef1, Gm22023, Gm7341, Mrpl15, Lypla1, Gm37988, Tcea1, Oprk1, Gm29520, Snhg6, Ncoa2,
Gm36947, Stau2, Lmbrd1, Gm28237, Gm28418, Lman2l, Cnnm3, Unc50, Coa5, ENSMUSG00000102471, AI597479, Tgfbrap1, Poglut2, Bivm, Gm5700, Wdr75, ENSMUSG00000081185, Tmeff2, Gm28323, ENSMUSG00000100007, Hibch, Stk17b, Gtf3c3, Spats2l, Orc2,
Gm15834, Cflar, Gm25502, Gm29017, Bmpr2, Gm37531, Cyp20a1, Ino80dos, Platr12, Gm28981, Fzd5, Gm29113, Gm29184, ENSMUSG00000098697, Ctdsp1, Dnpep, Des, Pax3, Rhbdd1, Gm37925, Dner, Mir5126, Gm16028, Gpr55, Gm18180,
Nppc, Dis3l2, Atg16l1, Dnajb3, Gm19589, Arl4c, Sh3bp4, Agap1, Gbx2, Drc11, 4930434B07Rik, Ackr3, Hdac4, Ndufa10, Or6b3, Kif1a, Mab21l4, Bok, Psmb6-ps2, Gm17634, Relch, Pign, Zcchc2, Gm7160, Kdsr,
Vps4b, Gm6693, Gm29490, Tsn, Gm29454, Ralb, Tmem177, Steap3, Gm29192, Fcmr, Gm37084, Ikbke, Ctse, Rab29, Gm37120, Lemd1, Gm7241, Nfasc, Gm28040, Golt1a, Kiss1, Snrpe, Ipo9, Nav1, Nr5a2,
ENSMUSG00000102277, Tpr, Odr4, 1700040K01Rik, Lamc2, Gm38009, Lamc1, Zfp648, Gm9530, Mr1, Tor1aip1, Tor1aip2, Tor3a, Cryzl2, Astn1, 4930562F17Rik, ENSMUSG00000103289, Suco, Ccdc181, ENSMUSG00000102389, Gm32569, Mpc2, Dcaf6, Gm37860, Rcsd1,
Ildr2, Atf6, Usf1, Pea15a, Dusp23, ENSMUSG00000094820, Sdccag8, Cep170, Pycr2, Ephx1, ENSMUSG00000102219, Cnih4, ENSMUSG00000081214, Dnah14, Gm37177, Trp53bp2, ENSMUSG00000073482, Susd4, Tlr5, Rab3gap2, Mir215, Mir194-1, 2010103J01Rik, Slc30a10, Gm38155,
Flvcr1, ENSMUSG00000097845, D730003I15Rik, Pacc1, Ints7, Dtl, Lpgat1, 1700034H15Rik, A130010J15Rik, Hsd11b1, Zbtb2, Fbxo5, Ulbp1, Pcmt1, Zc3h12d, Cited2, Gm4922, ENSMUSG00000110737, Ifngr1, Gm29323, Sgk1, Epb41l2, Rsph4a, Nt5dc1, Hdac2,
ENSMUSG00000094521, Gm31562, Mfsd4b3-ps, Cd164, Ccdc162, Snx3, Prep, Ascc3, Gm36229, Man1a, Gm16998, LOC100504180, Ccdc138, P4ha1, ENSMUSG00000071280, ENSMUSG00000094824, Chst3, Vsir, Slc29a3, Pald1, Macroh2a2, Gm47919, Neurog3, Supv3l1, 4930507D05Rik,
Herc4, ENSMUSG00000045391, Rhobtb1, Gm37438, Specc1l, Gm48148, Mmp11, Chchd10, Gm5134, Gm16220, Pofut2, Gm10941, Pttg1ip, Lrrc3, Gatd3a, Pdxk, Shc2, Gm47163, Polrmt, Palm, Gm48495, Arhgap45, Gpx4, Atp5f1d, Gamt,
Dazap1, Rexo1, Gm49322, Mir6912, Sgta, Map2k2, Matk, Apba3, Smim24, Celf5, Txnrd1, Gm38560, Slc41a2, Washc4, Prdm4, ENSMUSG00000054027, 1700113H08Rik, Dram1, Gnptab, Gm47993, Lta4h, Tmcc3, Gm48657, Cep83, Cep83os,
ENSMUSG00000088608, Socs2, 5730420D15Rik, Gm48427, Gm35206, Gm48184, Gm48203, Ccdc59, Mettl25, Gm48377, Myf5, Gm23698, Csrp2, Osbpl8, Gm20758, Glipr1, Tbc1d15, Ptprr, Cct2, Cpm, ENSMUSG00000104443, Gm48115, Gns, ENSMUSG00000111926, Kics2,
Gm36208, Mirlet7i, ENSMUSG00000112237, Mon2, Usp15, ENSMUSG00000099088, Gm4129, Slc16a7, Gm47965, 4930484H19Rik, Atp23, Tsfm, Cdk4, B4galnt1, Mars1, Gm16229, Gm17201, Rpl41, ENSMUSG00000105001, Erbb3, Ikzf4, Cd63, ENSMUSG00000081208, Gm11948, Osm,
Nf2, Nefh, Ewsr1, Rhbdd3, Kremen1, Xbp1, Ykt6, Nudcd3, A730071L15Rik, ENSMUSG00000084280, Hus1, Sun3, Ikzf1, ENSMUSG00000085652, ENSMUSG00000086584, Ppp3r1, Meis1, Cep68, Ehbp1, Zrsr1, ENSMUSG00000032985, Vrk2, ENSMUSG00000068314, Mtif2, Rps27a,
Clhc1, Asb3, Gpr75, Foxi1, Tenm2, Gm12131, Mat2b, Gabrb2, Pttg1, Ublcp1, Nipal4, Rpl9-ps2, Rack1, Gm25296, Gm16170, Or2t26, Zfp62, ENSMUSG00000083061, Mapk9, Mgat4b, Maml1, Hnrnph1, ENSMUSG00000085564, Xtbd1, Uqcrq,
Septin8, ENSMUSG00000082180, Tnip1, Slc36a2, ENSMUSG00000081107, Galnt10, Larp1, ENSMUSG00000087347, Or9e1, Trim11, 2310058D17Rik, Mprip, ENSMUSG00000088950, Rai1, Gid4, Atpaf2, Myo15a, Usp22, Aldh3a2, Epn2, Prpsap2, Specc1, ENSMUSG00000083212, Arhgap44, Myocd,
Tmem238l, Glp2r, Ndel1, Arhgef15, Pfas, Kdm6bos, Dnah2, Fxr2, Mpdu1, Mir1934, Tnfsfm13, Tnfsf12, Gps2, Eif5a, Dvl2, Bacc1, Pelp1, Mink1, Pfn1, Gm12319, Nlrp1c-ps, Gm22927, Ggt6, Ube2g1, Haspin,
Mir6926, Wdr81, Vps53, Dbil5, Gemin4, Timm22, Flot2, Nek8, Tlcd1, Slc46a1, Sarm1, Ccnq, Lyrm9, ENSMUSG00000086474, Rhot1, Psmd11, Unc45b, Unc45bos, Slfn4, Hnf1b, Dhrs11, 4930502E09Rik, Tbx4, Ints2, ENSMUSG00000088091,
Mtmr4, Supt4a, Dynll2, Dgke, Spag9, Tob1, Spop, ENSMUSG00000084856, ENSMUSG00000085578, 4833417C18Rik, Gm11534, Gm37179, Cbx1, Sp2, Kpnb1, Gm11611, ENSMUSG00000085586, ENSMUSG00000093004, Mir6927, Snora21, Rpl23, ENSMUSG00000093013, Rpl19, Cdk12, Psmd3,
ENSMUSG00000085955, Gm22059, Krt12, Krt14, Stat3, Mir6929, Ubtf, ENSMUSG00000086283, Hexim2, Plekhm1, Gosr2, C130046K22Rik, Dcaf7, Ccdc47, Ddx42, Smurf2, ENSMUSG00000081103, Gna13, Gm11696, Cdc42ep4, Fdxr, Mir3968, Unc13d, Trim47, Ubald2,
ENSMUSG00000056032, Septin9, ENSMUSG00000083705, Pgs1, C1qtnf1, Cbx8, Eif4a3, Rnf213, Bahcc1, Oxld1, Ccdc137, Mcrip1, Pcyt2, Mafg, Cybc1, Rab40b, ENSMUSG00000084597, Hs1bp3, ENSMUSG00000066629, Nbas, Mir6387, Gm49327, ENSMUSG00000113857, Gm49929, Adam17,
Gm49586, Rps7, Gm31333, Gm25913, Hbp1, Ccdc71l, Nampt, Hdac9, Arl4a, Arl4aos, Ifrd1, Gm7008, Mir1938, Gm48543, Strn3, Nfkbia, Insm2, Sfta3, Nkx2-1, Slc25a21, Ttc6, Gm7754, Fkbp3, Wdr20rt, ENSMUSG00000099250,
ENSMUSG00000105145, ENSMUSG00000105398, Tmx1, Psma3, 2700049A03Rik, Dhrs7l, Dhrs7, ENSMUSG00000087700, Ppp2r5e, 4930426I24Rik, Ppp1r36, Gpx2, Fntb, Tmem229b, 9430078K24Rik, Gm49654, Map3k9, Ptgr2, Isca2, Npc2, Fos, Jdp2, Gm47863, Flvcr2, Irf2bpl,
Sptlc2, Snw1, Gm21559, Foxn3, Gm10433, Gm48296, Calm1, Golga5, Serpina4-ps1, Serpina3h, Serpina3i, Serpina3n, ENSMUSG00000113722, Glrx5, Gm47672, 4933406K04Rik, Evl, Yy1, Gm34220, Slc25a29, Mir345, DQ267102, Gm47188, Ankrd9, Trmt61a,
Gm15995, Gm47474, Nudt14, Crip2, Tedc1, ENSMUSG00000104422, Dync2i1, Gm48079, Cdca7l, Gm47507, Edaradd, Ero1b, Gm48661, Tbce, Gm48017, Gm48408, Elmo1, Gm7614, Aoah, Gpx6, H2ac14-ps, ENSMUSG00000105238, H2bc14, H3c11, ENSMUSG00000113440,
Gmnn, Acot13, Tdp2, Prl7d1, Serpinb9, Serpinb6c, Gm47120, Prpf4b, ENSMUSG00000113170, Cdyl, Fars2, Lyrm4, Gm47730, Slc35b3, ENSMUSG00000096932, Gm48107, Gm7201, Sirt5, Gm34276, Jarid2, Fam8a1, Gm48325, Gm37238, Bicd2, Iars1,
Gm29787, Shc3, ENSMUSG00000113399, Faf2, Gm47816, Tmed9, Pcbd2, Slc25a48, Ubqln1, Mir6369, Hnrnpk, Rmi1, Gm47602, ENSMUSG00000110393, ENSMUSG00000098452, Tent4a, Srd5a1, Nsun2, Gm48000, Lpcat1, Tert, Adgrv1, Lysmd3, Rasa1, ENSMUSG00000089940,
Scamp1, Hexb, Gm41030, Gm807, Gm24261, Rad17, ENSMUSG00000052293, ENSMUSG00000078941, Cdk7, Mast4, Trappc13, Trim23, Shld3, Shisal2b, Gm48684, AI197445, ENSMUSG00000085204, Gm15326, Gm47850, Hmgcs1, Gm45521, ENSMUSG00000089785, Gm47763, Gm48320, Gm7089,
Gm48098, Rtraf, Ndst2, Adk, Vdac2, Dlg5, ENSMUSG00000048628, ENSMUSG00000089887, Anxa11, Dennd6a, Gm48005, Nek4, Nisch, Dph3, Oxnad1, Ogdhl, Chat, ENSMUSG00000097794, Slc18a3, Wdfy4, Gprin2, Glud1, Shld2, Bmpr1a, Gm49025,
ENSMUSG00000065894, Gnpnat1, Mir378c, Gm49150, Wdhd1, Socs4, Lgals3, Gm48935, Rnase2a, Gm49086, Dad1, Acin1, 1700123O20Rik, ENSMUSG00000072492, Gm24118, Ift88, Sap18, Mir3077, Cdadc1, Nup58, Tnfrsf19, Gm19097, Kpna3, Trim13, Rnaseh2b,
Wdfy2, Mir8098, Ctsb, Fam167a, Rp1l1, Mir3078, Adam28, Tnfrsf10b, Hr, Lpar6, Zc3h13, Erich6b, 1700108F19Rik, Naa16, Elf1, Mir759, Gm17923, Gm19050, Tdrd3, Pcdh20, Pcdh9, Gm49220, Gm24345, Cln5, Ednrb,
Pou4f1, Obi1, Slitrk5, Mir17hg, Sox21, Sox21os1, Gm49033, Abcc4, Cldn10, Timm8a2, Gm5089, Rimoc1, Gm2093, Rpl37, Gm20957, ENSMUSG00000094402, Nipbl, Mtmr12, Pdzd2, Gm49115, Gm49122, Zfp622, Gm6330, Otulin, ENSMUSG00000068964,
Ropn1l, Gm49208, ENSMUSG00000089072, Rnf19a, Zfp706, Gm26766, ENSMUSG00000095792, Zhx2, ENSMUSG00000116498, ENSMUSG00000098308, ENSMUSG00000101167, Gm41336, Phf20l1, St3gal1, Col22a1, Gm28117, Gm28113, Zfp41, Eef1d, Tigd5, Zfp707, Iqank1, Scrib, Spatc1, ENSMUSG00000092920,
ENSMUSG00000115946, Exosc4, Gpaa1, Sharpin, Maf1, Cpsf1, Slc39a4, Vps28, Foxh1, Gm49527, Gm35933, Mb, Gm22107, Cacng2, ENSMUSG00000092375, Kctd17, Gga1, Polr2f, 1700088E04Rik, Polr3h, Ccdc134, Srebf2, Smim45, Ndufa6, Cyp2d10,
ENSMUSG00000098722, Cyp2d38-ps, Arfgap3, Pacsin2, Sult4a1, Parvb, Fbln1, Wnt7b, AU022754, Gm49464, Zdhhc25, Zbed4, Sbf1, Sco2, Gxylt1, Zcrb1, Pphln1, 9430014N10Rik, Arid2, Slc38a2, Lmbr1l, Kcnh3, 1700120C14Rik, Gm49478, Fmnl3,
Faim2, Tmt1a2, Methig1, Dazap2, ENSMUSG00000097093, AU021063, ENSMUSG00000115983, Rarg, Slc61a1, Pfdn5, Pcbp2, Calcoco1, Hoxc13, Mir615, Gm49491, ENSMUSG00000080485, Gm15539, Ubald1, Nubp1, Clec16a, Gm10343, Gspt1, Mpv17l, Pdxdc1, Prkdc,
Mcm4, Cebpd, Pkp2, Fgd4, Mapk1, Ypel1, Sdf2l1, Thap7, Gm49785, Slc25a1, Comt, Txnrd2, ENSMUSG00000077239, Map3k13, Fetub, Eif4a2, Bcl6, Gm37419, Lpp, Gm22672, A230028O05Rik, Opa1, Hes1, AV205837, Gm49404,
Gm15703, Rnf168, Dynlt2b, Iqcg, Rpl35a, 1700007L15Rik, Itgb5, Kalrn, Dtx3l, Kpna1, ENSMUSG00000086324, Gm49652, Fbxo40, Lrrc58, Cd200r1, Nfkbiz, Nxpe3, Filip1l, Riox2, Vgll3, ENSMUSG00000082823, Robo1, Gm22268, ENSMUSG00000102344, Cyyr1,
Hemk2, Cct8, B130034C11Rik, ENSMUSG00000055972, Gm49704, Gm36001, Il10rb, Son, Gart, Itsn1, Cryzl1, Mir802, Dyrk1a, 1600002D24Rik, Psmg1, Scaf8, Gm21926, ENSMUSG00000101133, Ldhal6b, Zdhhc14, Serac1, Gtf2h5, Ezr, ENSMUSG00000094369, Prkn,
Map3k4, 4732491K20Rik, Wtap, ENSMUSG00000085705, Riok2, Gm53028, Vmn1r-ps142, 6330415G19Rik, Gm49092, Gm49935, Bicdl2, Hcfc1r1, Thoc6, Pkmyt1, Kremen2, ENSMUSG00000117488, Kctd5, Amdhd2, E4f1, Pgp, Snord60, Rab26os, Nme3, Jpt2, Ift140,
Uqcc4, Prss34, Fam234a, ENSMUSG00000094969, Phf1, Itpr3os, Rps10, ENSMUSG00000087387, Gm49804, Btbd9, Gm50240, Tmprss3, Pknox1, Gm50108, Cbs, Hsf2bp, Rrp1b, Pdxk-ps, Notch3, A530088E08Rik, Zfp563, H2-K2, Gm50336, Dxo, Whr1,
Zbtb12, Ehmt2, Neu1, Hspa1b, Vars1, Prrc2a, Gm17705, Vars2, Ddr1, Tubb5, H2-T27, Gm44501, Esp6, Cd2ap, Tnfrsf21, Rcan2, Gm35097, Hsp90ab1, Vegfa, ENSMUSG00000117109, Zfp318, Srf, Ptk7, Mrpl2, Klc4,
Mea1, Klhdc3, Ppp2r5d, Rpl7l1, Usp49, Tfeb, ENSMUSG00000021545, A730006G06Rik, Hdgfl2, Fem1a, Plin3, Micos13, Lonp1, Ndufa11, Vmac, ENSMUSG00000117229, Ankrd12, Gm49932, Arhgap28, Epb41l3, 2410021H03Rik, Gm9320, Gm49902, Myl12b, Spdyaos,
Snord53, Alk, Strn, ENSMUSG00000117421, Zfp36l2, ENSMUSG00000117344, Srbd1, Calm2, Mettl4, 2700099C18Rik, Gm20939, Gm50090, Zfp438, Arhgap12, Kif5b, ENSMUSG00000117519, Gm50027, Usp14, Gm18713, Rmc1, Npc1, Ss18, Kctd1, Gm10269, Trappc8,
Mapre2, Ino80c, Galnt1, Tpgs2, AW554918, Bin1, Epb41l4a, ENSMUSG00000084467, Etf1, Hspa9, Ctnna1, Pura, Gm50199, Ankhd1, Gm23205, Pabpc2, Mcc, Gm26262, Gm4840, ENSMUSG00000046487, Gm4221, Lmnb1, Rbm22, Synpo, Ndst1,
Tcof1, Gm25834, Grpel2, 1500015A07Rik, Wdr7, Fech, Malt1, Gm50165, Afg3l2, Cep192, 4930549G23Rik, Rnmt, Mims1, Tcf4, Ccdc68, Mex3c, Elac1, Gm8986, Dym, Smad2, Atp5f1a, Haus1, Slc66a2, Zfp407, Gal,
Gm48683, 1810055G02Rik, Gm36608, Ndufs8, Pitpnm1, Coro1b, Rad9a, Ankrd13d, Yif1a, Cst6, Banf1, Fibp, Rela, Neat1, Cdca5, Zfpl1, Pygm, Trmt112, Fkbp2, Dnajc4, Mark2, Nxf1, Ubxn1, Gm50345, Mir6993,
Tmem109, Ms4a15, Mrpl16, Glyat, Cep78, C130060C02Rik, Vps13a, ENSMUSG00000046388, Foxb2, Ostf1, Nmrk1, D030056L22Rik, 1110059E24Rik, Abhd17b, Cdc37l1, ENSMUSG00000117964, Brd10, Gm50373, Pten, ENSMUSG00000118212, Fgfbp3, Btaf1, ENSMUSG00000097740, Mms19, Ubtd1,
Avpi1, Marveld1, Slf2, Oga, Pprc1, Nt5c2, Xpnpep1, Smndc1, ENSMUSG00000117768, Gm32441, Pdzd8, Prdx3, Csf2ra, Gm36988, ENSMUSG00000083378, ENSMUSG00000086430, Camk1d, Upf2, Gm13219, Taf3, Gm13264, Itga8, Pter, Gm37811, Gm13314,
Arl5b, Nsun6, Gm13348, ENSMUSG00000098575, Enkur, Thnsl1, Pdss1, ENSMUSG00000069136, Acbd5, Pnpla7, Mrpl41, Tor4a, Npdc1, Clic3, Gpsm1, Snapc4, 0610009E02Rik, Snora17, Snhg7os, Abo, Med22, Rpl7a, Gm23969, Cacfd1, Vav2,
Brd3os, Ddx31, Gtf3c4, Cercam, ENSMUSG00000088348, Gle1, Sptan1, Set, Pkn3, Kyat1, Phyhd1, Crat, Ptpa, Nup214, Bbln, Gm23369, Ttc16, Ptrh1, Ralgps1, Dab2ip, Mrrf, Rbm18, Or7c74, Nr6a1, Golga1,
Lrp1b, Zeb2, Gm13492, Neb, Stam2, Nr4a2, Gm13580, Cers6, Metap1d, Gm26408, Ola1, Atp5mc3, Mtx2, Hnrnpa3, Gm24574, ENSMUSG00000092825, Gm13661, Zc3h15, Tfpi, Or5ak25, Or4c3d, Psmc3, Gm13778, Arhgap1, Zfp408,
Creb3l1, Slc35c1, Cd82, Gm10804, Accsl, Mir670, Apip, Pdhx, Gm24644, Depdc7, Dnajc24, ENSMUSG00000074981, Gm29053, Lpcat4, Slc12a6, ENSMUSG00000096764, Emc4, Aqr, Srp14, Ccdc32, Rpusd2, Knl1, Rmdn3, Oip5os1, Gm25857,
ENSMUSG00000065083, Eif3j1, ENSMUSG00000104603, Gatm, Spata5l1, Dut, Ciao1, Tmem127, Mtln, Bcl2l11, Tmem87b, Chchd5, Vps16, Pced1a, ENSMUSG00000089662, Gpcpd1, Mcm8, Trmt6, Gm14210, Pak5, Mkks, Slx4ip, Gm56450, ENSMUSG00000080895, Sec23b,
Cfap61, ENSMUSG00000086509, ENSMUSG00000084774, Cstdc1, ENSMUSG00000083964, Entpd6, Abhd12, Ninl, Gm14148, ENSMUSG00000088941, Id1, Ccm2l, Hck, Nol4l, Commd7, Efcab8, Bpifb1, Cdk5rap1, Procr, 6430550D23Rik, Cnbd2, Scand1, Gm14231, Gm37790, Rab5if,
5430405H02Rik, Src, Ift52, Gm11454, Oser1, ENSMUSG00000099632, Ttpal, Tomm34, Matn4, Wfdc3, Pcif1, 1700025C18Rik, Elmo2, Arfgef2, Ddx27, Cebpb, Adnp, Gm14260, ENSMUSG00000085158, ENSMUSG00000086114, Npepl1, Cdh26, Osbpl2, Slco4a1, Ogfr,
Gid8, Ythdf1, Prpf6, Gm37029, Pex2, Mrps28, Zfand1, Rbis, Crh, Agtr1b, Tbl1xr1, Gm43672, Ect2, 1700125G22Rik, Prkci, Skil, Gm42922, Elf2, ENSMUSG00000074603, Sertm1, 1700007F19Rik, ENSMUSG00000104586, Miso1, Tiparp, 4931440P22Rik,
Ccnl1, Gm37305, Kpna4, ENSMUSG00000090941, Rapgef2, Etfdh, 4930579G24Rik, Gm37971, Gm10710, 1700036G14Rik, Mrpl24, Bglap3, ENSMUSG00000103304, Lmna, Mir1905, Lamtor2, Arhgef2, Msto1, Ash1l, Dap3, Fdps, ENSMUSG00000105204, Krtcap2, Trim46, Pygo2,
Crtc2, Dennd4b, ENSMUSG00000105350, Chtop, S100a3, Them5, BC021767, Cers2, ENSMUSG00000093424, Mcl1, Gm15444, H2bc21, Gm38227, ENSMUSG00000093834, ENSMUSG00000064796, Terc, Gm43534, Spag17, Gm12490, Gm42938, Atp1a1, Hipk1, Dclre1b, Ap4b1, Gm43064,
Ptpn22, Rsbn1, Kcna3, Lamtor5, Rbm15, Gpsm2, Stxbp3, Eeig2, ENSMUSG00000082394, Gm43191, Agl, Gm42892, Mir137, ENSMUSG00000093000, ENSMUSG00000097311, ENSMUSG00000104178, Gm42926, Tlcd4, Alg14, Abcd3, Dnttip2, Tram1l1, Gm42514, Pla2g12a, Casp6,
ENSMUSG00000105595, Nfkb1, Gm43429, H2az1, Lamtor3, Gm43689, Gm43691, Trmt10a, Mttp, Adh5, Tspan5, Gbp7, ENSMUSG00000106416, Ccn1, ENSMUSG00000097183, Gm43408, Ddah1, Spata1, Gng5, Gipc2, Rabggtb, ENSMUSG00000065463, Gm43400, Acadm, Gm37449,
Gm43314, Gm22781, Sdcbp, Gm11794, Chd7, Rps11-ps3, Ints8, Wwp1, 4930480G23Rik, Gm11906, ENSMUSG00000083737, Gm11929, Smim8, Zfp292, C9orf72, ENSMUSG00000084828, Aco1, Aqp3, Vcp, Ccdc107, Rmrp, Npr2, ENSMUSG00000092675, Melk, Slc25a51,
Ncbp1, Tstd2, Trmo, Col15a1, Erp44, Invs, Acnat1, Mexis, n-R5s185, Zfp462, Gm12507, Ptbp3, ENSMUSG00000046145, Hsdl2, Slc31a1, Fkbp15, Gm11481, Gm11480, Gm25391, Col27a1, Orm1, Cdk5rap2, Tle1, C630043F03Rik, Gm11405,
Tyrp1, Zdhhc21, Frem1, Scarna8, Rps6, Focad, Gm23443, Mir872, Itgb3bp, Prkaa2, Cimap2, Ttc22, Lrrc42, Ift25, Orc1, Prpf38a, Btf3l4, Nrdc, Ttc39a, Atpaf1, Lrrc41, Uqcrh, Ipo13, Gm12863, P3h1,
AU022252, Guca2b, Hivep3, Gm8439, Gm45579, Nfyc, Zmpste24, Akirin1, Dnali1, Map7d1, Sfpq, Gjb5, Rbbp4, Zbtb8os, 1700003M07Rik, Pef1, Taf12, ENSMUSG00000081647, Ahdc1, Wasf2, ENSMUSG00000089298, Arid1a, Crybg2, Zfp593, Mtfr1l,
Tmem50a, Rsrp1, Hnrnpr, Zbtb40, ENSMUSG00000101493, Hspg2, Hp1bp3, ENSMUSG00000078519, Pink1, ENSMUSG00000098364, Pla2g2e, Rnf186, Mrto4, Emc1, ENSMUSG00000095878, Padi2, Hspb7, Fblim1, Ctrc, ENSMUSG00000094849, 2510039O18Rik, Ubiad1, Tardbp, ENSMUSG00000084807, H6pd,
Park7, Camta1, Hes2, Kcnab2, Nphp4, Gm13173, Cep104, Lrrc47, Arhgef16, Cfap74, Ssu72, Atad3a, Atad3aos, Aurkaip1, Sdf4, B3galt6, Pex1, Rbm48, Adam22, Crot, ENSMUSG00000099209, Gm37153, Gm15611, Dmtf1, ENSMUSG00000080875,
Magi2, 4921504A21Rik, Gm29254, Fam185a, Ccdc146, Napepld, Slc26a5, 5031425E22Rik, Kmt2e, Gm55895, Insig1, Hadha, Hadhb, Adgrf3, Ppm1g, Rbks, Babam2, Ppp1cb, Gm43312, ENSMUSG00000093574, Ywhah, Letm1, Msantd1, Acox3, 4931431C16Rik,
Ppp2r2c, Ppp2r2cos, Gm42506, Wdr1, Zcchc4, Gm40304, Rbpj, Gm42566, Fam114a1, Mir574, Lias, Gm43772, ENSMUSG00000107125, Apbb2, Limch1, ENSMUSG00000052154, Gm43416, Rasl11b, Fip1l1, Gm18593, Srd5a3, Polr2b, Noa1, Cenpc1, ENSMUSG00000106282,
Sult1b1, Gm42794, Gm43432, Cox18, Ereg, Gm19610, G3bp2, ENSMUSG00000060183, Gm2673, Art3, Scarb2, Fam47e, Shroom3, ENSMUSG00000045238, Enoph1, Hnrnpdl, Mrps18c, Helq, Gm43511, ENSMUSG00000088474, Aff1, Hsd17b11, Nudt9, Gm43545, Glmn,
Rpap2, Dr1, Dgkq, Idua, ENSMUSG00000072762, ENSMUSG00000049477, Plcxd1, Gtpbp6, Ddx51, Noc4l, Asphd2, Lhfpl7, ENSMUSG00000104705, Ficd, Sart3, Iscu, Coro1c, Kctd10, Ube3b, Mmab, Mvk, Ankrd13a, 4930515G01Rik, Sppl3, Acads,
Cox6a1, ENSMUSG00000107288, Tmem233, Hspb8, Pebp1, Fbxo21, ENSMUSG00000088085, Ddx54, Rita1, Rasal1, Aldh2, Gm42879, Acad12, Cux2, Myl2, Gm22965, Camkk2, Gm43684, Gm43411, AI480526, Bcl7a, ENSMUSG00000087336, Il31, Ogfod2, ENSMUSG00000085433,
Pitpnm2, Mphosph9, Mtrfr, Kmt5a, Dnah10, ENSMUSG00000106082, Gm6139, Gusb, Crcp, Asl, Gm15921, ENSMUSG00000107318, Abhd11os, Tbl2, Baz1b, Fzd9, Gm15607, Tmem120a, Hspb1, Polr2j, Gm43604, Lrwd1, Alkbh4, Orai2, Prkrip1,
4933404O12Rik, Fis1, Srrt, Ephb4, Mepce, Cnpy4, Taf6, Trappc14, 6330418K02Rik, Gal3st4, Sun1, ENSMUSG00000106127, Get4, Nudt1, Snx8, Sdk1, Tnrc18, Fbxl18, Rac1, Ankrd61, Bhlha15, Trrap, Pomp, Slc46a3, ENSMUSG00000106899,
Gm15411, Hsph1, Gm43450, ENSMUSG00000106738, Brca2, N4bp2l1, Pds5b, Gm26013, Gm43807, ENSMUSG00000107828, ENSMUSG00000107724, Coxfa4, Tmem106b, Gm44446, Gm36503, Met, St7, ENSMUSG00000098525, ENSMUSG00000098567, ENSMUSG00000098874, Tspan12, Gm30270, Tmem229a, Grm8, ENSMUSG00000095596,
Tnpo3, ENSMUSG00000065662, Tmem209, Ssmem1, 2210408F21Rik, Chchd3, Cnot4, Trim24, Zc3hav1l, Luc7l2, Parp12, 4930599N23Rik, Cul1, ENSMUSG00000052241, Hoxa10, Hibadh, Gm44185, Nt5c3, n-R5s162, ENSMUSG00000108100, Chmp3, ENSMUSG00000107406, Tmem150a, Vamp8, Ggcx,
Capg, Pcgf1, ENSMUSG00000079511, Ccdc142, Tex261, Nagk, Gm15475, Gm43957, Cct7, Pradc1, Snrpg, D6Ertd527e, ENSMUSG00000108118, Aplf, E230015B07Rik, Cnbp, ENSMUSG00000107798, Mcm2, Zxdc, Aldh1l1, ENSMUSG00000108574, Nr2c2, Pdzrn3, Chl1, ENSMUSG00000108172,
Bhlhe40, 0610040F04Rik, Gm43935, Tada3, Arpc4, Rpusd3, Irak2, Slc6a1, Tamm41, Gm44010, Mkrn2, Tmcc1, Or13a1, Or6d12, Eif4a3l2, ENSMUSG00000042087, Usp18, Gm43922, Clstn3, Phb2, Emg1, Ptpn6, Mlf2, Zfp384, Gm23751,
Tnfrsf1a, ENSMUSG00000101191, Rad51ap1, Ferry3, Tigar, Tspan9, Klra2, Kap, Fam234b, Eif4a3l1, ENSMUSG00000088409, Gm6728, Plbd1, Art4, Ptpro, C2cd5, ENSMUSG00000072679, 4930579D09Rik, Gm23498, Gm43909, Bhlhe41, Sspn, Ergic2, 4732416N19Rik, Amn1,
Tarm1, Ppp6r1, Gm44878, Tmem238, Ssc5d, Zscan18, Rps5, Pnma8b, Ppp5c, Irf2bp1, Meiosin, Ppp1r37, Zfp296, Clptm1, Apoe, Gm45114, Gm16174, Gm19345, Arhgef1, Zfp526, Cic, ENSMUSG00000081732, Mir1191, ENSMUSG00000087371, ENSMUSG00000108314,
Zfp850, Eid2b, Map4k1, Eif3k, Yif1b, Gm44872, Zfp146, Gm5113, Nphs1, Kirrel2, Igflr1, Tmem147os, Sbsn, Dmkn, Usf2, Gm17077, Slc7a10, Gm44636, Nudt19, ENSMUSG00000097509, Dpy19l3, Rpl17-ps9, ENSMUSG00000108507, Gm44882, Zfp175,
Gm44814, 1700028J19Rik, 2410002F23Rik, Gm28496, Acp4, Mybpc2, ENSMUSG00000074141, Akt1s1, Tbc1d17, Mir707, Prr12, Nosip, Prrg2, Kash5, Tulp2, Plekha4, Ppp1r15a, Sack1e, Emp3, Sergef, Uevld, Tmem86a, Gm45474, Nav2, Gm44897,
Trpm1, Selenos, Gm45081, Gm44752, ENSMUSG00000094854, Arrdc4, Gm34664, Gm44948, Gm7656, Gm44552, Chaserr, ENSMUSG00000091890, Mir7-2, Fanci, Gm44949, Cib1, Gdpgp1, Fes, Iqgap1, 2900076A07Rik, Gm10160, Mex3b, Tlnrd1, Arnt2, Fah,
Or14a259, Nox4, Ccdc81, Picalm, 2310010J17Rik, Ankrd42, Gm37008, Alg8, Rsf1, Aamdc, Myo7a, Emsy, Gdpd5, Rps3, Snord15a, Rnf169, Ucp2, Atg16l2, Anapc15, Tomt, Trpc2, Gm57190, Or55b3, Trim6, Tpp1,
Or6a2, Ppfibp2, Gm6007, ENSMUSG00000109107, Dennd2b, BC051019, Sbf2, Eif4g2, Mical2, Gde1, ENSMUSG00000109478, Gm44966, Dcun1d3, Ldaf1, ENSMUSG00000053081, Usp31, Prkcb, Slc5a11, Lcmt1, Kdm8, 1700123J17Rik, Cln3, Ppp4c, AI467606, ENSMUSG00000108760,
Gm39090, Setd1a, Itgad, ENSMUSG00000108729, Tial1, Gm32816, Gm45121, Htra1, ENSMUSG00000108858, Abraxas2, Dhx32, Gm45278, 9430038I01Rik, Scart1, Or12j4, Pgghg, Ifitm2, Gm45717, Pkp3, Sigirr, Rnh1, Eps8l2, Tspan4, Krtap5-5, Mrpl23,
Tssc4, Cars1, ENSMUSG00000086828, Tnfrsf22, ENSMUSG00000076944, Fadd, Vmn2r-ps88, Map2k7, Gm49320, Gm7461, Gm6410, Irs2, Col4a1, Col4a2, Ankrd10, Mir7238, Cul4a, Pcid2, Rasa3, Angpt2, Adam9, Tm2d2, Plekha2, ENSMUSG00000110148, Eif4ebp1,
ENSMUSG00000097776, Gtf2e2, ENSMUSG00000049476, Gm26978, Gm9951, Mboat4, Leprotl1, Saraf, Gm4889, ENSMUSG00000110118, Pcm1, Cfap96, Snx25, Gm45824, Vegfc, Gm24375, Hmgb2, ENSMUSG00000110381, Nek1, Tmem192, Gm45242, ENSMUSG00000092842, ENSMUSG00000109620, Gm45445, Ints10,
Zfp869, Yjefn3, Cope, Ddx49, Rex1bd, Lsm4, ENSMUSG00000080058, Rpl18a, ENSMUSG00000077563, Mir7067, Unc13a, Fam32a, Eps15l1, Gm45779, Calr3, ENSMUSG00000049891, ENSMUSG00000087750, Gm45574, Gm2253, Smarca5, Elmod2, ENSMUSG00000086067, Rnaseh2a, ENSMUSG00000118643, Adcy7,
Gm45640, Irx5, Irx6, Bbs2, Mt1, Nlrc5, ENSMUSG00000097194, Cpne2, Ciapin1, Coq9, Drc7, Got2, Dync1li2, ENSMUSG00000110630, Gm22148, Ces2g, Cbfb, Phaf1, Matcap1, ENSMUSG00000110611, Zdhhc1, Nutf2, ENSMUSG00000110586, Slc7a6os, Prmt7,
Cdh3, Nfat5, Nob1, Phlpp2, Gm17344, Pdpr, ENSMUSG00000084808, Zfp1, Maf, Gm20694, Cmip, Mbtps1, Dnaaf1, Hsdl1, Usp10, ENSMUSG00000092329, Mir7687, Cox4i1, Emc8, Gm27021, Gm26497, Piezo1, Chmp1a, Spata33, Afg3l1,
Nup133, Gm45890, Pgbd5, Fsaf1, Gnpat, Gm45876, Tarbp1, Irf2bp2, Pard3, Nrp1, Mir1903, Gm3952, Gucy1a2, Gm19212, Tmem123, Cep57, Fam76b, Panx1, Vstm5, Med17, Slc36a4, Chordc1, Mir7081, Fdx2, Gm49373,
Ap1m2, Yipf2, Timm29, Ldlr, ENSMUSG00000097155, Mir7083, Angptl8, Ccdc159, Tmem205, Zfp653, Gm16845, Gm49318, ENSMUSG00000111856, Zfp809, Glb1l2, Vps26b, Ncapd3, Ntm, Cdon, Hyls1, Pate2, Fez1, Hepacam, Siae, Spa17,
Or10d5j, ENSMUSG00000087047, Gm5055, Hspa8, Tbcel, ENSMUSG00000076355, Gm47231, Tmem25, Gm48702, Tmprss13, Cep164, 4930448E22Rik, Gm47153, Cadm1, ENSMUSG00000111570, Usp28, Pts, Gm47077, Arhgap20, Zc3h12c, Ddx10, Npat, Atm, Gm16124, Fbxo22,
Hmg20a, Sin3a, Cox5a, Csk, Clk3, Ccdc33, Pml, Gramd2a, Gm34105, ENSMUSG00000074256, Tle3, Map2k5, Gm2553, Smad6, Rab11a, Gm47350, Clpx, Trip4, Usp3, BC050972, Lactb, Vps13c, 4930502A04Rik, ENSMUSG00000086648, Anxa2,
Ccnb2, Polr2m, Zfp280d, Gm27253, Rfx7, 4930509E16Rik, ENSMUSG00000098294, Gm5366, Leo1, ENSMUSG00000109032, Sack1b, Dppa5a, Cd109, Atp1b3, Faim, Cep70, Gm38327, Cldn18, Il20rb, Nck1, Gm5161, ENSMUSG00000088324, Gm7364, Srprb, Nphp3,
Gm33054, Dnajc13, Gm37563, Gm47575, Hyal2, Mir7088, Dag1, Rhoa, Tcta, Usp19, Nckipsd, Gm37284, Nbeal2, Ccdc12, Cripto, Gm43236, Gm27002, ENSMUSG00000080636, ENSMUSG00000094630, Rbms3, ENSMUSG00000098161, Golga4, Itga9, Myd88, Acaa1a,
Exog, 4930516B21Rik, Csrnp1, ENSMUSG00000111028, 5830454E08Rik, Ccdc13, Abhd5, Exosc7, Zdhhc3, Lars2, Tfe3, Ftsj1, Ddx3x, ENSMUSG00000087586, Pgrmc1, Upf3b, Gm7851, Atp11c, ENSMUSG00000090089, Haus7, Tktl1, ENSMUSG00000015290, Slc10a3, Ikbkg, G6pdx,
ENSMUSG00000080822, Gm15065, ENSMUSG00000082139, Snx12, Gm9516, Magt1, Itm2a, Diaph2, Mir6383, Acsl4, Gm6451, Phf8, ENSMUSG00000081216, Msl3, Gm18665, Vcpip1, Gm39590, Cops5, Cspp1, Arfgef1, Slco5a1, Tram1, Lactb2, Rdh10, Gm28095,
Tmem70, Pkhd1, B3gat2, Fam135a, ENSMUSG00000099796, Gm37905, Gm37067, Bend6, Prss39, Prss40, Plekhb2, Neurl3, Cnnm4, Ankrd23, Sema4c, ENSMUSG00000087589, Cox5b, Actr1b, Gm18828, Inpp4a, ENSMUSG00000102231, Lipt1, Eif5b, Txndc9, Aff3,
Rpl31, Rnf149, Creg2, ENSMUSG00000097083, Il1r1, Il1rl2, Il1rl1, Slc67a2, ENSMUSG00000103106, Pou3f3, Mrps9, ENSMUSG00000099576, Nck2, Uxs1, Tpp2, Tex30, Gm29453, Myo1b, Nab1, Mfsd6, Inpp1, Ormdl1, Pms1, Gm28778, Asnsd1,
Gm28551, Asdurf, Ccdc150, Pgap1, Ankrd44, Coq10b, ENSMUSG00000103030, Gm5147, Plcl1, 9130227L01Rik, Satb2, ENSMUSG00000087022, Kctd18, Sgo2a, Aox1, Bzw1, Gm20257, Flacc1, Casp8, Trak2, Stradb, Gm19125, Fzd7, Nop58, Fam117b,
Wdr12, Ino80d, Eef1b2, Ndufs1, ENSMUSG00000098850, Fastkd2, Mdh1b, Klf7, ENSMUSG00000093228, Creb1, Mettl21a, Gm28982, ENSMUSG00000100437, Ccnyl1, 2810408I11Rik, ENSMUSG00000102140, Pth2r, Rpe, Acadl, Bard1, Atic, Apol7d, ENSMUSG00000099707, Xrcc5, Rpl37a,
Igfbp2, Aamp, Pnkd, Catip, Zfp142, Bcs1l, ENSMUSG00000093155, ENSMUSG00000099472, Gm16582, Cryba2, Zfand2b, Ankzf1, Atg9a, Tuba4a, Dnajb2, Gm28294, Speg, Chpf, Tmem198, Mir6352, Gm28386, Rnf228, Farsb, Gm19027, Wdfy1,
ENSMUSG00000104497, Cul3, Agfg1, ENSMUSG00000093782, Ccl20, Mir6353, Gm37959, Trip12, Fbxo36, Slc16a14, ENSMUSG00000092932, Psmd1, Armc9, Nucleolin, ENSMUSG00000073627, ENSMUSG00000101328, Pde6d, Ngef, Neu2, Dgkd, Gm19582, Gm5832, Gm15373, Gm15370, Gm15371,
1700067G17Rik, Gm37297, Gm28199, Espnl, Erfe, ENSMUSG00000100253, Hes6, Ift54, Asb1, Or9s13, Otos, Ankmy1, Capn10, Pask, Ppp1r7, Septin2, Hdlbp, Sept2, Stk25, Gm28536, Dtymk, Ing5, Fam174a, Macir, Gm53038,
Gin1, Ppip5k2, Bcl2, Dsel, Gm28169, Nifk, Rnu4atac, ENSMUSG00000107722, Tfcp2l1, Inhbb, Epb41l5, Ptpn4, Cfap221, ENSMUSG00000101386, Gpr39, Nckap5, Mgat5, Tmem163, Ubxn4, Mcm6, Pfkfb2, Gm28857, Il24, Mapkapk2, Eif2d,
Rassf5, ENSMUSG00000102055, Srgap2, Fam72a, Avpr1b, Rab7b, Slc45a3, Gm29103, Cdk18, Gm29629, F730311O21Rik, Mdm4, Plekha6, Etnk2, Zbed6, Zc3h11a, Gm37368, Atp2b4, Gm1627, Adora1, Myog, Cyb5r1, Adipor1, Kdm5b, Ptpn7,
Ptprv, Rnpep, Shisa4, Gm37333, ENSMUSG00000054412, Csrp1, Lad1, Gm36938, Pkp1, Gm37759, Inava, Gpr25, Zfp281, Platr23, ENSMUSG00000104360, Gm4258, Gm26979, Gm37101, Dennd1b, Gm37045, 4933436E23Rik, Zbtb41, Aspm, Cdc73, Uchl5,
Ro60, Gm29170, Rgs2, Pla2g4a, Rnf2, Edem3, 2810414N06Rik, 1700025G04Rik, ENSMUSG00000100702, Shcbp1l, Rgs8, Gm25336, Ier5, Xpr1, Acbd6, Gm37089, Qsox1, Cep350, ENSMUSG00000102833, ENSMUSG00000102372, Abl2, ENSMUSG00000102961, Fam20b, Ralgps2, ENSMUSG00000101905,
Cop1, Mrps14, Rc3h1, Zbtb37, Gas5, Gm26224, Gm22357, Gm22489, Prdx6, Gm37638, Gorab, Kifap3, Scyl3, Gm37119, F5, Gm16548, Mpzl1, Gm7626, Tada1, Uck2, ENSMUSG00000102909, Tmco1, Hsd17b7, 3110045C21Rik, Gm6345,
ENSMUSG00000053925, Dusp12, Gm26620, ENSMUSG00000099119, Mpz, Sdhc, Nr1i3, Ppox, Usp21, Dedd, Arhgap30, Tstd1, Cd48, ENSMUSG00000103083, ENSMUSG00000092085, Igsf8, ENSMUSG00000104351, Ifi202b, Or10aa1, ENSMUSG00000103367, Gm37490, Akt3, Spmip3, Drc8, Gm16564,
Tfb2m, Cnst, Sccpdh, Ahctf1, ENSMUSG00000073486, ENSMUSG00000103636, Gm37033, Parp1, Mir6904, Lin9, Acbd3, H3f3a, H3f3aos, Sde2, Tmem63a, ENSMUSG00000103178, Nvl, Cnih3, ENSMUSG00000089429, Lbr, Mia3, Gm38332, Dusp10, 1700056E22Rik, Gm37800,
Gm15509, Kcnk2, Ptpn14, Smyd2, Angel2, Vash2, Gm38188, Atf3, Ppp2r5a, Gm20203, Gm10516, Gm37055, ENSMUSG00000100872, Utp25, Lamb3, Plxna2, Gm38036, Cr1l, ENSMUSG00000099208, Mthfd1l, Akap12, Mtrf1l, Lrp11, Nup43, Lats1
